Hedgehog Family Signaling
Homo sapiens, Enrichr library Elsevier Pathway Collection

Set type: genes taking part in a curated pathway
Resource: http://www.transgene.ru/disease-pathways/

Genes (26):
- GLI2 (GLI family zinc finger 2)
- BOC (BOC cell adhesion associated, oncogene regulated)
- CDON (cell adhesion associated, oncogene regulated)
- SUFU (SUFU negative regulator of hedgehog signaling)
- PTCH2 (patched 2)
- DYRK1A (dual specificity tyrosine phosphorylation regulated kinase 1A)
- DHH (desert hedgehog signaling molecule)
- ARRB1 (arrestin beta 1)
- GAS1 (growth arrest specific 1)
- NANOG (Nanog homeobox)
- PDPK1 (3-phosphoinositide dependent protein kinase 1)
- GLI3 (GLI family zinc finger 3)
- AKT1 (AKT serine/threonine kinase 1)
- KIF3A (kinesin family member 3A)
- SPOP (speckle type BTB/POZ protein)
- KIF7 (kinesin family member 7)
- GSK3B (glycogen synthase kinase 3 beta)
- GLI1 (GLI family zinc finger 1)
- PTCH1 (patched 1)
- ARRB2 (arrestin beta 2)
- STK36 (serine/threonine kinase 36)
- SHH (sonic hedgehog signaling molecule)
- IHH (Indian hedgehog signaling molecule)
- KCTD11 (potassium channel tetramerization domain containing 11)
- POU5F1 (POU class 5 homeobox 1)
- SMO (smoothened, frizzled class receptor)
